aminophospholipid translocation
Schizosaccharomyces pombe, Gene Ontology annotations

The movement of an aminophospholipid molecule from one leaflet of a membrane bilayer to the opposite leaflet.

Identifier: GO:0140331
Parent terms: is a aminophospholipid transport; is a phospholipid translocation
Aspect: biological process
Evidence codes: IEA electronic annotation

Genes annotated directly (2):
- SPOM_SPBC887.12 (P-type ATPase): involved in, IEA
- neo1 (flippase Neo1): involved in, IEA
